Gene set: J-Shaped Sella Turcica
Species: Homo sapiens
Database: Harmonizome dataset DisGeNET Gene-Phenotype Associations
Description: A deformity of the sella turcica whereby the sella extends further anterior than normal such that the anterior clinoid process appears to overhang it, giving the appearance of the letter J on imaging of the skull. (Human Phenotype Ontology, HP_0002680)
Link: https://www.disgenet.org/browser/0/1/0/C1854718
Set type: phenotype
Association: gene-phenotype associations curated from genetic association studies
Measurement: genetic association by data aggregation from genome-wide association and other genetic association studies

Genes (9):
- ADAMTSL2 (ADAMTS like 2)
- DYNC2H1 (dynein cytoplasmic 2 heavy chain 1)
- GNPTAB (N-acetylglucosamine-1-phosphate transferase subunits alpha and beta)
- GUSB (glucuronidase beta)
- IDUA (alpha-L-iduronidase)
- PLOD3 (procollagen-lysine,2-oxoglutarate 5-dioxygenase 3)
- SLC17A5 (solute carrier family 17 member 5)
- TRIM37 (tripartite motif containing 37)
- VPS33A (VPS33A core subunit of CORVET and HOPS complexes)
